Gene set: Farage
Species: Homo sapiens
Database: Enrichr library DepMap CRISPR GeneDependency CellLines 2023
Set type: genes whose CRISPR knockout reduces the fitness of a cancer cell line
Resource: https://depmap.org/

Genes (555):
VPS29 TPPP RRAGA TRIM61 OR10H5 MEF2B PTBP1 COX4I1 RTKN TMX2 RNASEH2A GTSE1 SLC2A14 H2BC26 TMEM276 EP300 ATAD5 UQCRQ DOLK CYC1 NDUFAF3 SIGLEC11 LAMTOR4 NDUFAF6 GLRX5
PRKCSH ANKFY1 ALG5 PSMG1 FASN SH3BP5L PET100 HEATR3 MRPL23 VPS26A IL10RB SCRT1 DDX1 MRPS31 PTCD1 IMMT GADD45GIP1 PRPF39 RFK TMEM230 TAF5L YTHDF2 RCC1L CARS2 GNA13
TOMM70 LIN37 ANKRD49 RANBP1 PIK3R1 TMSB10 IMPDH2 C5orf15 HDLBP TEN1 NAMPT SKIC2 INTS14 CASC3 UBE2F ERCC4 SPRING1 VDAC2 DICER1 CD2BP2 PTOV1 ZNF468 FRAT2 NCDN INPP5E
RAB35 SPTSSA DARS2 MED24 OR10H1 ERAL1 TUBE1 TIPARP BRAP ATRX RPRD1B VPS54 TAF13 PSTK LGALS7B MRPL12 ISYNA1 C1QBP EHMT2 MIMS1 PPCDC METTL17 RTTN LSM12 ATP5MG
SSH2 STAT3 RNF31 VPS45 RABIF COX6B1 UGP2 DRAP1 NPEPPS EIF3K LARP1 H4C9 NDUFA2 POU5F1 KEAP1 ELF1 OR1D5 MRPL46 AGFG1 CENPP COQ3 POM121 TRAF6 COA3 GATC
ZNF273 FNIP1 NDUFB4 PPP6C QRSL1 RTN4IP1 NUBPL RAB40C DNAJB6 WFDC5 HSPA14 GOLGA8R BAP1 MICOS10 KLF6 CARM1 OTUB1 RNF40 CPOX RPIA UQCR10 TACC3 JMJD6 EBF1 COG6
ENDOG EARS2 MRPS18B UTP14A SUPT20H UMPS BRIP1 GDF1 COX10 PRUNE1 ADAT3 SUGP2 TRUB2 TRMT61A OR4C13 SLC16A1 MED25 SDHB CCDC74B MRPL50 MAGT1 LRFN3 MRPL14 SMS MRPL16
CHUK COQ6 SYDE2 OXSR1 COX6C ZBTB7A CMC1 CDS2 COA5 TSEN34 RFC1 PTTG1 ORC3 NDUFV1 SLC25A28 MDH2 SEPSECS SREBF2 VPS52 NDUFS1 MRPS26 EMC2 PRAMEF20 RTN3 FOXK1
UPF3B ARMCX6 REL SHKBP1 TUFM SMIM24 MRPL44 MORF4L1 TCF3 CITED4 STOX1 SHLD2 FGD5 PALB2 JAK1 CMTR2 MTRF1L COA7 MIOS LIG1 MRPS2 UQCRB NDUFS7 BCL6 TRNAU1AP
ZNF629 EFR3A POTEH TMEM70 VMA21 ULBP2 GAPVD1 ARID1A CCDC137 CD19 G6PD YME1L1 CSDE1 MRPS7 SVBP CYB561A3 SUZ12 IKBKB IQGAP1 COG7 UNC50 SUPT7L ATP2B1 KRTAP4-5 WASHC3
LRP8 TEDC1 OR4N2 APH1A IBA57 MTG1 MARCHF5 MRPS6 PARS2 PLCG2 THOC6 STN1 NDUFC1 FNDC10 MRPL51 SDHAF2 CA5A TTC7A RASGRP3 ABHD17A CACYBP HSD17B10 HARS2 TAFAZZIN CIAO2A
PPM1D GLS MRPL20 CEPT1 TMEM11 NDUFAF7 EIPR1 FARS2 ACAD9 POLG FGFR1OP2 EED PFAS YJEFN3 EIF4EBP2 LIPT2 UBE2T OR10A4 H2AC8 PDCD5 CBLL1 PIK3CD LENG8 EXOC8 IDH3A
MRPS27 SYK LENG1 ZFP36L1 MBNL1 RBCK1 RGP1 ATIC MGAT1 TMEM147 ATP5ME OR2M7 SELENOT TRMT6 CD81 MECR GOLGA6D XAGE2 OR2T29 MRE11 CHTF18 ADRM1 JMY DCPS MRPL3
ZFX ZFAT CTC1 RER1 RAB6A BLTP1 SELENOI BRD2 UBR5 CHCHD3 DYRK1A MRPL47 SYT5 ZC3H13 TEDC2 MTHFD1 MCMBP MTA2 RNASEH2C SET NARS2 BBLN TAF11 RANBP3 FANCM
MED19 CAMLG MRPL13 OST4 POLG2 VPS16 MIDEAS IFNLR1 AURKAIP1 TMEM208 EEFSEC CWF19L1 GNG5 COX11 CAPZA1 KNTC1 MIPEP NPPC FLCN CYB561D1 NDUFA9 INS GORASP2 NDUFB6 NDUFS2
MRPL19 RAB7A IFITM2 NFE2L3 PNKP EMC6 COASY OGFR MMACHC CCND3 CAD ADSS2 POT1 XRCC2 MED7 MRPL15 WASHC2C ISCA1 NMNAT1 GOSR1 PRAMEF18 GART UBALD2 GFM1 RAB10
MRPL42 DENND4A PAX5 PHF12 SCARB1 PGP BRAT1 FZR1 SHISAL2A MAPK3 ADGRB2 ATP23 HSD17B12 PPA2 C17orf58 MOGS CRAMP1 OR8I2 NSMCE1 DLST GBP1 SDHA NDUFA6 TEPSIN UBE2J2
CLPB TAF6L MRPS35 GET4 ANAPC13 EMC1 MRPL17 SEPHS2 SSBP1 ELOA MXRA7 PTAR1 APC INTS13 RHOA MRPL11 LIAS KIAA2013 MRPS28 FAM186B MYD88 DPY30 KMT5B NSUN4 PSPC1
SRPK1 GATAD1 SLC7A11 NDE1 NUTM2A STX4 GRSF1 RELA CSK DMXL1 KRAS IKZF3 DHX35 GCNT3 ZNF506 OR1E2 PI4KB IL10RA CDCA3 DROSHA ZNHIT1 EZH2 COX16 DHRS13 SLC3A2
RC3H1 PRDM8 SCO2 KRTAP5-1 SHOC2 CAB39 FPGS SSBP4 PMVK POU2AF1 GPAT2 GPI HDAC8 MSL1 PCNX3 TSC2 STAG2 AARS2 USP17L13 ATXN2 COA6 KDM8 CCDC93 CCNC COX5B
WARS2 MBTPS2 METTL1 RHPN1 SLC7A5 MRPL24 MRPS25 CEP43 COQ5 DYNC1LI1 CNBP PIK3R4 ANKMY2 SLC7A1 B4GALNT4 HTRA2 GATB TOX4 FDFT1 POU2F2 DSTN PDSS2 MRPL48 AMBRA1 SLC25A26
ADCY3 ACACA MDM4 BTAF1 CALR SRM RBM12B WDR73 MED10 DHODH MRPS15 STT3B TATDN2 FBXW9 AK2 GANAB SSX3 PPIH SETD2 SCO1 MDM2 ARID2 ARPP19 HSD3B7 PTDSS1
COG2 PTH2 LARS2 RBM33 SH3GL1
